Gene set: FBXO11
Species: Homo sapiens
Database: Harmonizome dataset NURSA Protein-Protein Interactions
Description: F-box protein 11. This gene encodes a member of the F-box protein family which is characterized by an approximately 40 amino acid motif, the F-box. The F-box proteins constitute one of the four subunits of ubiquitin protein ligase complex called SCFs (SKP1-cullin-F-box), which function in phosphorylation-dependent ubiquitination. The F-box proteins are divided into 3 classes: Fbws containing WD-40 domains, Fbls containing leucine-rich repeats, and Fbxs containing either different protein-protein interaction modules or no recognizable motifs. The protein encoded by this gene belongs to the Fbxs class. It can function as an arginine methyltransferase that symmetrically dimethylates arginine residues, and it acts as an adaptor protein to mediate the neddylation of p53, which leads to the suppression of p53 function. This gene is known to be down-regulated in melanocytes from patients with vitiligo, a skin disorder that results in depigmentation. Polymorphisms in this gene are associated with chronic otitis media with effusion and recurrent otitis media (COME/ROM), a hearing loss disorder, and the knockout of the homologous mouse gene results in the deaf mouse mutant Jeff (Jf), a single gene model of otitis media. Alternatively spliced transcript variants encoding distinct isoforms have been identified for this gene. [provided by RefSeq, Jun 2010] (NCBI Entrez Gene Database, 80204)
Link: http://www.ncbi.nlm.nih.gov/gene/80204
Set type: interacting protein
Association: protein-protein associations by co-occurrence of proteins in complexes recovered using IP-MS
Measurement: protein complex by immuno-precipitation followed by mass spectrometry

Genes (4):
RELCH ERC1 FN1 CUL1
